Set: SW 48
Species: Homo sapiens
Database: Harmonizome dataset Klijn et al., Nat. Biotechnol., 2015 Cell Line Gene Expression Profiles
Set type: cell line
Association: gene-cell line associations by differential expression of gene across cell lines
Measurement: gene expression by RNA-seq

High expression (787):
LOC100652897, BAMBI, CPOX, ZMYND15, RN7SL2, POM121C, ZNRF3, CEP170B, FAM241B, LRP8, ASIC1, BRF1, HSD3B7, PDE4B, BMP4, MIPEP, RTN4R, ZFP36L1, DGKQ, PALD1, NOM1, MCAT, SLC35E4, AIFM2, DLST,
OXR1, DHRS4-AS1, PARD6G-AS1, RN7SL1, CYP51A1-AS1, TYSND1, AXIN2, S100A5, SFN, BEND3, L2HGDH, SPRYD3, SLC1A5, EGR1, UBTF, DPF2, PTK7, VARS2, AGO1, C8orf82, ETV7, PAK6, IRS1, NUP188, REEP2,
CLUH, NPM3, DHDH, TRAP1, ZDHHC18, ALOXE3, LRFN4, CBARP, LMNB2, ADCK2, POM121, POLRMT, KAT2A, ARHGEF3, GLCE, MIR4442, EPOP, CASP2, PRKX, ADCY3, PCBD1, F12, GLS2, INTS15, SAPCD2,
ABCA2, LANCL1, LOC100506544, CHPF, KDELR3, PTMA, MICU1, TCF7L2, SMAD7, RAD54L2, TMUB1, FDXR, MRPL4, CCDC157, ULBP3, HSD17B1, LOC100132731, CXCL16, RCC1L, CTDSPL, ENO1-AS1, SLC7A8, RPUSD1, LRRC45, VDAC2,
BUD23, PABIR3, NBPF3, RBAKDN, C15orf62, TAF15, B3GNT4, IBA57, SLC2A1, RBM28, AXIN1, PELP1, IMPDH1, ACTR3B, TAOK2, WNK2, COPS7B, MACROD1, ANTKMT, GAR1, TFR2, CARM1, RUNX2, FOXRED2, GIGYF2,
RPS2, NOTUM, TMEM161A, RBAK-RBAKDN, TANC1, PGAM5, UBA1, LETM1, RNF43, L3MBTL2, CCNO, IER3, RBM12, SEC24C, STOX1, AHSA1, DFFB, ZNF37A, RPL22L1, TMEM115, MDH2, PRDM12, NPEPL1, STX10, TRAF3,
SORD, ZNF746, KITLG, PMPCA, IVD, YLPM1, PRKAR1B, KLF4, NEIL2, LGALS8-AS1, MPP7, TMEM52, MIR4754, HOXB9, ZNF584, MAP6D1, BCORL1, RHBDD2, DDX54, PHRF1, LOC731605, LOC645405, ACADS, RAB3D, ACTG1,
MMP11, GAD1, RDH13, SEH1L, AAMP, SEMA3G, SMPD4, PRR22, CDAN1, SLC12A9, NDUFB2-AS1, DDN, DCUN1D3, TIGD3, CBX8, MYBBP1A, CDCA4, CHERP, TBCD, SERTAD1, HAGHL, CCDC85C, KDM5C, PRR7, ABCF2,
UNC119B, SLC18B1, BRME1, CBX6, EIF2B2, MTUS1, POLR2A, SUPV3L1, TMPO-AS1, GPER1, RAB40B, CLPB, TMEM129, TMED8, ZBED3, TXLNA, MCIDAS, CCDC124, VPS37D, REEP4, MIB2, PRXL2B, PDIA4, KIF1C, MOSPD1,
SACK1G, ANGEL1, TYW1B, DDHD1, RBM14, CAD, PTBP1, HLCS, HIP1, GPATCH8, ZNF37BP, FBXL16, ZNF783, CAMKK2, PSMC1, GLB1L2, TRRAP, PABIR2, ARF6, CC2D1A, SRSF1, ABCA15P, UNC45A, RPS6KA4, WDR6,
RPUSD2, CYP51A1, ZNF621, NCKIPSD, MAPK1IP1L, LOC100506248, RASL10B, ZNF833P, KLHL11, NSUN5, AGAP11, HDAC4, PCOTH, ZNF74, GTF2A1, ADAT3, BEGAIN, EIF4EBP2, TMT1B, LINC02693, HSPA4L, SMARCD3, MIR1281, FOXK1, MYO5B,
SMARCA5-AS1, KLHL17, PWP2, FRMD8, MEX3D, ENTREP3, POLR1A, TPTE2P5, DHX30, DNAAF3, GHITM, HNRNPM, NOS3, GRHL3, CSNK1G2, TREX1, PROCR, GTPBP3, MTAP, SHPK, SLC27A4, MEN1, KCNQ4, DNPH1, WDR20,
GATAD2A, GTF2H4, ZC3H14, CDK12, DCTPP1, NRARP, TLL2, MARVELD3, PALS2, GNPNAT1, ACP4, ZNF263, ALDH18A1, IL17RD, COX18, LARS2, C2orf69, MTHFD1, HSD11B2, ALDH1B1, RFNG, EIF5A, TXNRD3, BAZ1B, ERV3-1,
RERE, ELOF1, LOC100507564, FASTKD4, GSTO2, SMIM3, CBX7, NDUFV1, UNC119, ZNF852, RSAD1, SAFB2, TSPYL1, JAG2, NAB2, CLIP2, ASB14, LOC113230, USP42, FSCN2, MPND, C10orf95, MIRLET7BHG, ACTR3C, OTX1,
SLC27A5, NLRX1, SKOR1, ZNF511, MIR3652, PTPA, SHF, PCCB, WWOX, CRISPLD2, BCR, ARID3C, IL27RA, SPOUT1, WRAP73, EXD2, MIR1292, ADGRL1, GARIN5A, RNF216, LOC100133286, GPHN, TTC38, LGALS8, FECH,
PLBD2, FUS, CES3, FBL, HOXB7, RTKN, MBNL1-AS1, DDX21, ABCA3, APPL1, ABHD17A, CRELD2, GPN2, SLC66A2, SUGT1P3, PPM1J, RAB11FIP3, IL17RE, CCDC78, ZNF174, BTBD6, TAF1L, XYLB, KLHL18, WASHC2A,
USP4, FBRSL1, RRP1B, APEH, PDXK, LSM11, CALM1, CAPN15, CRTC1, KHK, BMS1, SRCAP, DHRS4, EPHB4, TOB2, XPC, EXD3, PTPN23, LOC100129148, FBXO31, NOL9, IFT54, MIR4653, MST1P2, SEC61A1,
HPSE, EARS2, ABHD14B, SNORD86, MEPCE, UHRF1, ITPK1, XKR8, MYO1C, PAQR5, CCAR2, NELFA, MLXIPL, SPATA13, LMF1, TBC1D14, PFKM, PPP3CA, AMN, FBXW4, AIF1L, BSG, MTA1, ECHS1, MIR632,
LOC284023, UQCRC1, EIF3A, ITPKA, NSMF, MRM3, BCAT2, POLD2, TWNK, BCL7C, MAP2K3, LRRC61, EFNA3, C1QTNF9B, PRX, TSC22D1, HYAL2, EEF2K, MRPS2, MCM7, OVOL3, SDF2L1, GNG13, ALKBH2, POLR3H,
SLC5A10, SETD1B, DHODH, BUB1B, FLVCR2, RNPS1, CYB5D1, WDR81, PFKL, ACTN4, SLC60A1, SMARCD2, HEXIM2, CATSPERG, PELI3, FBXL15, FLJ13224, NAA30, E2F6, PITHD1, SDHA, KBTBD6, ZNF142, MIR4745, PHF13,
LRRC73, COASY, POLR1B, TRIP6, EWSR1, MIR1181, SLCO4A1, HR, TMEM191A, KDM7A, CCDC12, CDK16, GNA11, DYRK4, GFOD2, TCOF1, UNC5B, LIG1, CUL1, HNRNPR, RSBN1L, GLOD4, SEPTIN3, SNHG20, LIME1,
GRIN2C, TSPAN33, POMK, METTL27, GNL3L, C19orf44, PLEKHG4, MTA2, SNED1, GPI, TMEM201, C1orf53, BCL2L12, RNF220, NISCH, FBXL19, LOC100507656, SAR1A, ALOX12B, CCDC163, NYAP1, FAT1, SCAMP4, CS, TNFRSF13C,
PKMYT1, LOC100129931, MFSD11, PIDD1, AP1S1, EHMT2, FAM169A, BATF3, DOLK, HNRNPD, OPRL1, TMED10, LYRM1, CD320, HIGD1B, GHDC, EGFR, LRFN3, ENO4, MIER2, CAMK1, CHCHD6, PSMG4, SLC13A4, MGRN1,
SLC25A45, TMEM243, PRRC2A, CIRBP, DHX33, TMED4, CPS1, DIAPH1, LOC100287808, AGPAT3, FANCA, FAM120A2P, LAMA2, CNFN, NOP14, NAPG, CLYBL, SEMA4F, PRRT1, IER5, SOCS7, NDST2, MIS18A, TEX56P, RFC2,
BRAT1, PPRC1, GALNT11, FAM53C, RANGAP1, CTU2, GNB1L, ALG1, DHRS11, SUN2, LZTS2, GPSM1, LOC100506596, MPIG6B, TTLL5, ZNF282, WDR82, NUDT19, KHSRP, KLHL42, UBALD1, ANKS6, LOC100505666, YAP1, PDIA6,
LARGE2, EIF4E3, WNT10B, STX16-NPEPL1, KRTCAP3, RCOR1, ELAC2, SLC35C1, CPNE7, MIR4292, TADA2B, TRIM14, CIMAP2, EXOG, SLC19A1, CNTROB, SYTL1, STT3B, KREMEN1, ACTR8, TCF7, CES2, LOC729737, CLOCK, ZC3HAV1L,
TKFC, NPDC1, CHDH, NDRG4, KLHL26, ZC3H18, CAPS2, CHAF1B, MIPEPP3, USP6NL, AKAP3, NDUFB8, INTS1, PDCD11, DUSP18, SMAGP, MIR4461, RNASET2, TIMM21, ID2, UQCRFS1, CMTM1, COQ3, GTF2I, ASB16,
TGFB1, GRIN1, TNK1, SAXO2, CHLSN, RNF123, ARHGAP44, SLC4A11, POFUT4, SMC1A, ESYT1, PCNA-AS1, SHQ1, IMP4, BTBD2, LRP3, MED24, SORBS3, OGFRP1, P2RY11, DHRS1, DGLUCY, GPR179, LOC100507373, RECQL4,
CCDC86, SLC4A3, IQCE, CASP6, SRRT, FAAP100, RCC1, OPLAH, LRRC8E, HNF1A, SLCO4A1-AS1, PPIF, URGCP, UPF1, NSMCE3, NAT10, IFT56, MGAT5, ZNF653, HES1, ZBTB9, WDR4, CDC42BPB, CARNS1, SLC25A15,
LOC100093631, KIF1B, LOC100287290, MFN1, NFIC, VKORC1L1, C9orf163, UFL1, ZFYVE26, DNAJB12, DHRS7, PRKCZ, ABTB1, EP400, MIR3940, DCTD, ATP1A3, UBE3C, CLBA1, SF3B2, PITPNB, FYCO1, EPHA10, NEK4, PRPF31,
CUX1, DLD, ARMC5, GIT1, AGPAT2, NRDE2, TXNDC15, PDLIM2, NOP2, SLC3A2, TOR3A, GNAZ, HCFC1, ECI2, SLC6A8, NKD2, DEPDC5, TREX2, B4GALNT3, DEF6, DDX24, CROCC, DCST1, LOC645513, NEMF,
DHRS2, MCM2, LOC100131691, AMIGO3, RALGPS2, PACS2, FOXP3, EEF2, RNF216P1, TLE2, NOLC1, PRR19

Low expression (785):
C18orf54, AGK, UGP2, ARAF, TAF9B, MAPDA, ZNF235, TTC14, ZNF875, LCMT2, COPG2, ZNF527, ZNF260, ATRN, PHF20L1, ZFP69, ZNF468, MTX3, SEC63, CEP41, MINDY1, LOC728752, ZNF480, COG4, CIRSR,
ZFAND4, LINC00662, TMEM17, MTERF1, KRABD4, ZNF233, IDH3G, ZNF550, SMAP1, ZNF284, ZNF529, DRD4, SPIRE1, TXNDC9, EID1, FBXL2, ZNF225, ZNF350, DENND2C, EMC4, TSNAX, ZNF28, OGFRL1, COQ5, ZNF816-ZNF321P,
ZNF112, ZNF160, ZNF321P, ZNF808, STX7, DRAM2, ZNF254, C8orf33, ZNF701, GGCX, ADAM10, ZNF669, ABI3BP, FBXO38, TYW2, ZNF10, ZNF605, FIGNL1, PLEKHF1, NKIRAS2, NR3C1, ZNF845, PRKACB, ZNF304, EXO5,
MB21D2, ZNF223, TRPT1, NELFE, STS, FRMD6-AS1, PKIG, RRAS2, WDR35, TBC1D5, CCDC90B, CRIPT, COX16, ZNF813, EMC3, TIPRL, RBMS1, ARL4D, PDZD11, ZNF264, ZNF613, STING1, ARV1, EIF2S2, HLTF,
EPM2AIP1, SLC15A4, WDR5B, ZFAND3, METTL23, SMC6, TSNAX-DISC1, LARP6, COP1, CHFR, MFAP3, DNAH14, ZNF226, DCAF6, MLH1, ZNF155, B3GAT2, TAF11, GAMT, ALG10B, SMUG1, LINC00526, ZNF320, SUPT20H, ZNF765,
GEMIN6, ZNF222, ZFAND2B, HYCC1, LRFN1, ZNF525, ACADM, CDK20, PPP4R3B, ZNF239, SIX1, PLEKHH2, GBA1LP, TTC7B, DENND5A, ACTR10, PXDC1, ZNF675, SLC36A4, RBM45, STOML1, ELOVL5, BTG1, RIOK3, C10orf88,
RIMKLB, ASB3, COMMD2, IFT70B, POLK, STX12, RNF181, TMEM230, SKIL, BEST1, HIKESHI, CMAS, JARID2, WASHC3, TAF10, ALG8, SNAPIN, GPR75-ASB3, LOC100379224, FAM13A-AS1, DNALI1, FUNDC2, COA4, ZNF230, VLDLR,
QKI, BBS5, PMM1, ABCA1, SWI5, ATP6V1E1, ST6GAL1, MPP1, ZNF417, MEGF11, HERC5, OST4, ZNF266, ATF3, GNL2, TRMT1L, NBEA, FLOT1, FAM13A, RSRC1, MPV17, DDX59, ZNF761, ZBED8L, PPP6C,
SPATA24, ZNF274, NME4, HDAC9, CPNE5, ZNF22, RMDN2, FJX1, TIMMDC1, CIBAR1, RTL8C, VASH2, MRE11, BLZF1, ACOT1, CTNNBL1, LOC100510710, SYNE1, ZNF22-AS1, CREBRF, SKIC3, SUPT4H1, POLR3C, YPEL5, FERRY3,
MT-TG, KHDC1, PSME3IP1, ZFAND6, ZNF224, SNX4, CDC50A, TXNDC12, SUCO, CTSL, ZNF45, AKR1B1, CNST, SCOC, PLA2G4C, SNRNP27, BFAR, CTSK, RHBDL2, CMPK1, MCTS1, NDUFAF3, SIX4, ELMO2, TCEA2,
SEC31A, GPRC5B, SERINC1, OTUD6B-AS1, ELOC, ZNF547, HECW2, TRAPPC2B, NDUFB5, TAB2, ZNF143, SLC30A6, BEX3, FAM50A, ZNF773, RUMY2, ZNF419, GATA3, KLHDC8B, LTAP1, ZNF404, TMOD1, MLF1, FBXO43, TMUB2,
SPDL1, EXOC1, RNF141, H2BC8, METTL18, PREPL, RAB3IL1, RASSF8, WFDC21P, IFT70A, ZSWIM4, CDH26, SCNM1, PPP1R2, DYNC1I2, KRABD3, CPSF4L, CEP63, SRFBP1, GON4L, TMEM205, TNFAIP8L2-SCNM1, BNIP3, GFPT2, RP2,
ETFRF1, OSTM1, SLC3A1, TSPAN31, GPR176, TSG101, GTPBP2, CASP10, R3HCC1L, LOC100507033, STOM, CCDC136, MRPS33, EIF3H, ZNF726, DDX19B, PALM2AKAP2, TRIP4, NIPBL, PET100, RAP1B, FRMD6, PDGFC, SKA2, PRG4,
MTNAP1, ZFP30, VCF1, PFDN4, PRPF18, PLOD2, LINC00667, AMOTL1, TMX2, IPO5P1, ZNF227, COPB1, RASGRF1, SLC25A18, FLJ37201, PICALM, SAP30L, MNS1, SDCCAG8, IFI27, MORC2-AS1, ATOSB, CTBS, UBE2A, LCP1,
VAMP7, MRPL33, VPS45, LOC100506083, NDUFB3, POC5, ZSWIM3, LOC286367, CMTR2, YIF1A, LAMTOR1, UBE2B, CHMP5, ARRDC1-AS1, ZNF177, WDR45, LOC100289097, NETO2, SH3GLB1, MYBL2, ATF7, RNF213, ZNF140, DHX29, SAMD9L,
DNAJB11, AMPD3, LOC399815, MEIS1, ZSCAN12, RICTOR, ZNF114, NEU1, WWC2, NUDCD1, DUSP10, NIFK-AS1, DPH3, ACOT2, TPCN1, LIG4, DPH6, CHST7, PEX19, SNF8, NKAP, CHD3, VPS13C, TP53BP1, PCDHGB1,
DNAAF10, ZNF599, PCDHGB3, MED7, COG1, GBA1, COQ10B, STRADA, PCDHGA4, PCDHGA1, WDR26, ZNF234, CXorf38, LOC100652999, PLEKHM1, HELQ, RBM8A, PCDHGB4, YIPF1, ULK2, CLIP4, ISCA2, PTPRH, KCMF1, CFDP1,
PCDHGA5, HIVEP1, ERCC4, MYH10, POLR2K, OSER1, PCDHGB7, PCDHGA6, PCDHGA7, AGFG1, SOS1, CENPQ, SYNGR1, ZNF532, LACC1, YIPF5, PPP4R1L, GBP2, PCDHGB6, TMSB4X, SLC30A9, DEPP1, MAP3K7CL, PCDHGA2, C3,
C5orf34, ACRV1, GOSR2, PCDHGA11, ORMDL2, JUN, MIR637, TIGD2, PCDHGB2, PCDHGA12, SCRN3, PCDHGA10, PCDHGB5, AMMECR1, PCDHGA8, CYP20A1, PCDHGA9, OARD1, MDFIC, SLC38A2, HAX1, SNAP23, MAP1LC3B, PCDHGA3, PCDHGC5,
TATDN1, NFIL3, CYRIB, PCDHGC4, ZNF217, TARS1, IFT80, NUF2, DPYD, DPY19L2P2, LEPROT, MT-TK, PAPOLG, NIF3L1, RAMAC, GIN1, NEDD8, CATSPERH, THAP6, SLC25A46, KCTD20, HSCB, COA3, ATOSA, EIF4G3,
ZDBF2, RECQL5, PLB1, IRF9, PCDHGC3, UBAC2-AS1, RAB31, PANK3, NUDT12, BCL2L13, ACTR3, ITSN2, DNAH2, ITPR2, TMEM179B, LENG1, AIMP1, TCN2, MED20, KLHL3, SHROOM2, SANBR, ZNF512B, WBP4, MAPT,
HDAC6, SLC23A2, PROSER2-AS1, MSI1, FGFR1, B2M, ATOX1, GCNT2, THOC7, DAD1, LTN1, ACOT13, MYO1F, ZNF772, TIGD6, SOCS1, LAPTM4B, TEAD2, SFT2D3, ZSWIM7, RB1CC1, TMEM14B, PPIE, DPP8, PCIF1,
ANKEF1, MYEF2, CD22, GPAA1, C12orf57, MT-TH, CPE, SLC35B3, DYNLRB1, CDK17, BATF2, TPRKB, SHARPIN, MTRNR2L2, RAB24, MTRNR2L8, ZZZ3, ERVK3-1, N4BP2L2-IT2, ZNF75A, UBA2, COA5, PROSER2, NRBF2, THAP2,
MARCHF7, TMX2-CTNND1, SPOCK1, FADS1, ZNF416, ITGB2, MORC2, SGCE, SIRT5, AP2A2, ZNF180, SEMA7A, ZNF559, RNF19A, MRPL53, RDX, NPR1, DDIT3, ATP5PD, MRPS10, ANXA9, MIGA1, FKBP1B, LMBRD2, SMPD2,
ZNF681, SRGAP2B, ZNF141, DNAAF9, TGOLN2, ZNF34, RAB3GAP2, FAM228B, CUTC, RMDN1, FRS2, SYNJ2BP-COX16, LINC00471, DARS1, CATSPER1, THTPA, TMEM65, BBS10, TMEM126B, ARPC3, TIGD7, LOC100507217, IFRD1, MIR4723, XRCC4,
DNAJC15, GNAS, OSBPL9, C17orf100, P2RX5, MYL6, KANSL3, STMP1, MORN2, NT5C1B-RDH14, FOXO3, LOC642236, CYBRD1, LTB, LINC00339, RFLNB, NEURL2, ZKSCAN4, FBXO32, CD37, RECK, RGL2, NSG1, TNFSF10, CYB5R2,
MCC, ZNF93, PAFAH1B1, ATG5, TINF2, ZNF451, GGNBP2, CNTD1, NT5C2, NEDD8-MDP1, ZNF766, CCDC122, JPH4, SVBP, STAT3, ENY2, MOCS3, CGAS, CFLAR-AS1, KLHL5, TRMT13, SLC16A5, PPP1R3D, TRIQK, HIVEP2,
ARHGEF25, BTBD10, ZNF559-ZNF177, PARVB, FIRRM, ZSWIM6, ACOT8, TSTD2, ELFN2, ANKS1B, DEMA1, IRAK4, FAM111B, ANK1, PEX2, TAOK3, CTSF, JUND, CCDC82, EVL, NCK1, PPP1CB, TCF7L1, FRMD4A, ATP6V1D,
MUS81, CWC15, EDEM3, CHMP4B, ARNT2, LOC100507557, DNM3, C1orf56, LIMD2, USP40, MRPL45, NTAQ1, ECM1, MRPS21, TRMT6, GOLGB1, DYNLL1, SEC22A, PEX16, GRK3, SHOX2, VN1R1, PDCD6, BLTP3B, VTA1,
ALG13, PHEX, OLFML2A, PDE2A, DGUOK, ZNF19, PLEKHO1, NACAD, CHURC1, BOD1L1, SPAG4, DYSF, NSMCE1, NANP, CBS, VCAN, MSRB2, CPSF3, SHOC2, MOB4, EMC2, MYL12A, YAF2, SLC12A5, TEX30,
BACH1, NXT2, TMCO1, METTL5, OSER1-DT, H2BC5, UBLCP1, AMHR2, INPP4B, ANKRD6, SBDSP1, HCG25, SYNM, CFLAR, PIGX, SMS, POT1, CTNND1, PTPN1, SLC35H1, ATG12, KCP, PPP1R15A, TMEM50B, HBP1,
EEF1A2, MT-TS1, GABARAP, MED12L, PAK2, DRC9, FBXO27, GSTM3, EMD, B4GALNT1
